Organism: Homo sapiens
Source: ChEA3 tissue library, all tissues
Content: genes co-expressed with the factor in samples of this tissue

Co-expressed genes (300):
ZNF506, TCF23, TSPAN10, ZNF440, ZNF530, ZNF850, YWHAQP5, ZNF665, HCAR1, RP11-307A17.2, RP11-849H4.2, ZBTB8B, CDKL5, ORC6, RP5-1000K24.2, ZNF774, OLA1P3, HAP1, TMEM213, PDE6A, FAM221A, FOXL2NB, AP4S1, ZNF8, ZNF674,
CA5A, USHBP1, TRUB2, CCDC150, HELB, DAPK2, OPRD1, ZNF713, SMAD2, ZNF793, ZNF583, MPV17L, ZNF772, GJC1, SAG, MCF2L2, ZNF726, CCDC122, ZBTB8A, C2orf81, TRIM73, PCDHA9, ORC4, C2orf92, ZNF347,
PPP5D1P, GTF2IP7, NPFFR1, CRPPA, ZNF606, ZNF286B, HTN1, WTIP, CCDC38, AC016712.1, PCDHGA8, ZNF879, FBXO48, ALG11, ZNF626, ZNF99, MORN3, AC156455.2, CRX, LHFPL5, P2RX5-TAX1BP3, TSLIG3C, ZNF527, AP003068.18, ZNF442,
ZNF70, CCNB3P1, CHST12, UBXN2A, RPS6KA5, GLB1L3, RP11-74M13.4, ASPA, ZNF556, CATSPERG, CTB-167G5.6, ZNF714, SLC22A25, AC129778.2, DOCK8-AS1, CFAP97D1, CEACAM22P, RP11-646I6.3, RP11-44F14.1, ZNF791, NCMAP, NANOG, SEC14L6, PLEKHA5, ZNF675,
ZNF26, ZNF382, ZNF286A, ADAMTSL3, RANP4, ZNF101, XPNPEP3, NEK5, AL365202.1, RPAP2, CYB5R5, CFAP69, RP1-34L19.1, ZNF557, PLIN5, HINFP, TCEANC2, RP11-2I17.1, FFAR4, RP11-15G8.1, ZSCAN2, SLC9A4, RP11-455G16.1, C5AR2, ELOCP33,
RP11-566K19.12, ZNF788P, USP8, METTL2A, ZNF670-ZNF695, TBC1D30, OTUD6A, ADGRD2, ZNF568, CFAP92, POLN, PAAF1, SRSF6, AC010287.1, ACBD7, CTC-281F24.3, KCNA7, ZNF891, KCNG4, AP002962.1, SLC30A7, CNR2, ZNF121, AP005901.1, DPY19L3,
PKD2L2, OPHN1, ZNF273, PTCHD1, RP11-286N22.8, RP11-586D19.1, C9orf85, BCAS4, SHISA9, SLC35E3, LDHAL6CP, IPO5P1, MDM4, DISP2, ASB3, FAM228B, PKD1L2, IZUMO2, RP11-484L7.2, ARHGAP28, RPL18P10, RP11-428G5.7, TMEM212, ZBTB25, ZNF554,
RPP14, RP11-153M3.1, FAM227A, CCDC169, AFG2A, GTF2IRD2, SLFN12L, KCNV1, ZNF383, GABPB2, CMB9-22P13.1, ZNF19, CTD-2245F17.3, MYCBPAP, EIF3EP2, KIN, ZNF124, TOR1AIP2, PDZD7, SKA1, SLC13A4, LRIG2, RP11-111M22.2, STRC, MRPS17P1,
LINC02898, ACOXL, ZNF814, AC063976.7, AP006285.1, AP006285.2, SUZ12P1, SLC25A16, RP11-1016B18.1, RPS3AP24, RP11-294O2.1, GSTO2, ZFP42, MMS22L, ZNF431, ACOT11, ZNF519, ZNF826P, LINC02210, INTU, NUGGC, WDPCP, TSLIG1, ARL17B, EFCAB12,
LCLAT1, ZNF100, AC008072.1, PCDHA4, RP11-347C12.3, INSL6, CERS5, AGO3, GRM6, ZNHIT3, MANSC1, NMNAT1, RP11-551L14.4, METTL6, ZNF681, ZNF483, MRPL42, AC110926.4, ZNF233, SLC60A2, UPF3B, ZNF766, TMEM192, ZNF500, DMBT1L1,
DAND5, LRRC57, CRYBB2P1, RP11-386I23.1, TAF8, SPTLC3, C4orf36, ANKRD36, LYPD5, CTD-2521M24.4, FAAP24, FRK, RP11-77H9.1, C17orf75, DPYSL2, DHODH, ZFP14, ZNF684, CENPK, RP11-153M7.3, ZNF471, CABP4, MTND4P30, TIAM2, IFT38,
PSPN, AEBP2, GOSR1, ATP1A4, AC073551.1, F2RL3, NOS1, AC073065.3, SFXN2, AC009967.3, ZKSCAN3, SLC14A2, THUMPD1, ODF2L, RP1-76C18.1, ZNF283, RP11-339B9.1, GINS4, PTCD1, INO80C, L2HGDH, STKLD1, AAMDC, TMEM105, ZNF789

Transcription factor: ZNF486 (zinc finger protein 486)
